Organism: Homo sapiens
Source: Human Reference Atlas ASCT+B tables
Organ: prostate female

Gene markers (12):
STEAP4, ACTA2, RGS5, CSF3, MCAM, GJA4, CA4, IGFBP3, GJA1, ADRA2A, PECAM1, SELP

Cell type: blood vessel, prostate female
Located in: vascular system
